Gene set: Germinal Center B cell:Tonsil
Species: Homo sapiens
Database: Enrichr library CellMarker Augmented 2021
Set type: marker genes of a cell type
Resource: http://biocc.hrbmu.edu.cn/CellMarker/

Genes (99):
FXYD3 MYOF AP1M2 CCND1 LAMA3 NECTIN2 SH3BP4 PRSS22 KRT19 PPIC RAB13 LGMN ITGB4 CD59 SDC4 LMNA CYFIP1 SPSB1 EMP1 EHF MALL MAL2 LAD1 ITGB5 LAMB2
NHSL3 RHOC TACSTD2 CDC42EP1 SNX7 SDC1 CD63 TMEM54 KITLG BACE2 TSPAN1 MYO1C A4GALT C19orf33 LAMC2 SEMA3C GJB3 RHOD LGALS3 MYO1E LAMB3 KLF4 BTC SCNN1A IL20RA
FAM114A1 DOCK1 TAX1BP3 CTNNA1 RHBDF1 S100A14 SGMS2 FKBP9 KRT18 OVOL1 ITGA2 ADIRF CD151 ASAP2 LAPTM4A CTDSPL CTNND1 S100A16 TMEM51 TSPAN15 CLDN23 S100A10 CLDN4 EPAS1 ADAM9
KRT7 KRT80 SLC44A3 TM4SF1 IL13RA1 GSN WLS CD9 ALDH1A3 S100A11 ADGRG6 DSP S100A2 PKP3 S100A13 PXDC1 CTTN PCDH1 TMEM125 EPHA2 DSTN GNG12 PERP CLDN7
